malignant mesothelioma
Caenorhabditis elegans, Alliance of Genome Resources disease annotations

A cell type cancer that has material basis in mesothelial tissue that develops from the thin layer of tissue that covers many of the internal organs. Exposure to airborne asbestos particles increases one's risk of developing malignant mesothelioma.

Identifier: DOID:1790
Synonyms: advanced malignant mesothelioma; asbestos-related malignant mesothelioma; diffuse malignant mesothelioma; malignant tumor of mesothelium; MESOM; somatic mesothelioma
Parent terms: is a squamous cell carcinoma; is a Mesothelioma; is a Lung Neoplasms
Child terms with annotated genes: malignant pleural mesothelioma (20)
Evidence codes: IEA electronic annotation

Associated genes (6):
- met-1 (Histone-lysine N-methyltransferase): implicated via orthology, IEA based on SETD2 (Hsa)
- gst-10 (Glutathione S-transferase P 10;glutathione transferase): implicated via orthology, IEA based on GSTM1 (Hsa)
- daf-1 (Cell surface receptor daf-1): implicated via orthology, IEA based on ACVR1B (Hsa)
- sma-6 (Serine/threonine-protein kinase receptor sma-6): implicated via orthology, IEA based on ACVR1B (Hsa)
- adah-1 (adenosine deaminase): marker via orthology, IEA based on ADA (Hsa)
- gst-23 (Glutathione S-transferase): implicated via orthology, IEA based on GSTM1 (Hsa)

Further genes annotated to more specific terms (19):
- aat-1 (Large neutral amino acids transporter small subunit 1)
- aat-2 (Amino Acid Transporter)
- aat-3 (Large neutral amino acids transporter small subunit 1)
- acr-10 (AcetylCholine Receptor)
- acr-11 (AcetylCholine Receptor)
- acr-14 (AcetylCholine Receptor)
- acr-15 (Acetylcholine receptor subunit alpha-type acr-15)
- acr-16 (Acetylcholine receptor subunit alpha-type acr-16)
- acr-19 (AcetylCholine Receptor)
- acr-25 (AcetylCholine Receptor)
- acr-7 (Acetylcholine receptor subunit alpha-type acr-7)
- acr-9 (AcetylCholine Receptor)
- ceh-2 (Homeobox protein ceh-2)
- eat-2 (Neuronal acetylcholine receptor subunit eat-2)
- jmjd-3.2 (JmjC domain-containing protein)
- mes-2 (Histone-lysine N-methyltransferase mes-2)
- mlh-1 (DNA mismatch repair protein S5 domain-containing protein)
- nfm-1 (FERM domain-containing protein)
- utx-1 (JmjC domain-containing protein)
